# FAM105B

Organism: Homo sapiens
Source: miEAA, NPInter mature

microRNAs (7):
- hsa-miR-30d-3p
- hsa-miR-16-1-3p
- hsa-miR-30c-1-3p
- hsa-miR-30e-3p
- hsa-miR-30b-3p
- hsa-miR-96-5p
- hsa-miR-30a-3p
